human immunodeficiency virus infectious disease
Mus musculus, Alliance of Genome Resources disease annotations

A viral infectious disease that results in destruction of immune system, leading to life-threatening opportunistic infections and cancers, has material basis in Human immunodeficiency virus 1 (Lentivirus humimdef1) or Human immunodeficiency virus 2 (Lentivirus humimdef2), which are transmitted by sexual contact, transmitted by transfer of blood, semen, vaginal fluid, pre-ejaculate, or breast milk, transmitted by congenital method, and transmitted by contaminated needles. The virus infects helper T cells (CD4+ T cells) which are directly or indirectly destroyed, macrophages, and dendritic cells. The infection has symptom diarrhea, has symptom fatigue, has symptom fever, has symptom vaginal yeast infection, has symptom headache, has symptom mouth sores, has symptom muscle aches, has symptom sore throat, and has symptom swollen lymph glands.

Identifier: DOID:526
Synonyms: HIV Infection; HIV Infections; HTLV-III Infection; HTLV III Infections; HTLV-III-LAV Infection; T lymphotropic virus type III infections, human
Parent terms: is a primary immunodeficiency disease; is a Viral Sexually Transmitted Diseases; is a Lentivirus Infections
Child terms with annotated genes: acquired immunodeficiency syndrome (35)
Evidence codes: IEA electronic annotation

Associated genes (108):
- Aicda (activation-induced cytidine deaminase): marker via orthology, IEA based on AICDA (Hsa)
- Cyp2b23 (cytochrome P450, family 2, subfamily b, polypeptide 23): implicated via orthology, IEA based on CYP2B6 (Hsa)
- Cyp2b13 (cytochrome P450, family 2, subfamily b, polypeptide 13): implicated via orthology, IEA based on CYP2B6 (Hsa)
- Ccl2 (C-C motif chemokine ligand 2): marker via orthology, IEA based on CCL2 (Hsa)
- Tnf (tumor necrosis factor): marker via orthology, IEA based on TNF (Hsa)
- Ppia (peptidylprolyl isomerase A): implicated via orthology, IEA based on PPIA (Hsa)
- Cd209c (CD209c antigen): implicated via orthology, IEA based on CD209 (Hsa)
- H2-Q8 (histocompatibility 2, Q region locus 8): implicated via orthology, IEA based on HLA-B (Hsa), HLA-C (Hsa)
- Cdk5 (cyclin dependent kinase 5): implicated via orthology, IEA based on Cdk5 (Rno)
- Cd209e (CD209e antigen): implicated via orthology, IEA based on CD209 (Hsa)
- Fcgr4 (Fc receptor, IgG, low affinity IV): implicated via orthology, IEA based on FCGR3A (Hsa)
- Cd274 (CD274 antigen): marker via orthology, IEA based on CD274 (Hsa)
- Cyp2b19 (cytochrome P450, family 2, subfamily b, polypeptide 19): implicated via orthology, IEA based on CYP2B6 (Hsa)
- Cd209a (CD209a antigen): implicated via orthology, IEA based on CD209 (Hsa)
- Il10 (interleukin 10): marker via orthology, IEA based on IL10 (Hsa) | implicated via orthology, IEA based on IL10 (Hsa)
- Adipoq (adiponectin, C1Q and collagen domain containing): marker via orthology, IEA based on ADIPOQ (Hsa)
- Serpina1e (serine (or cysteine) peptidase inhibitor, clade A, member 1E): implicated via orthology, IEA based on SERPINA1 (Hsa)
- H2-M10.2 (histocompatibility 2, M region locus 10.2): implicated via orthology, IEA based on HLA-B (Hsa), HLA-C (Hsa)
- Serpina1c (serine (or cysteine) peptidase inhibitor, clade A, member 1C): implicated via orthology, IEA based on SERPINA1 (Hsa)
- H2-Q1 (histocompatibility 2, Q region locus 1): implicated via orthology, IEA based on HLA-B (Hsa), HLA-C (Hsa)
- Abce1 (ATP-binding cassette, sub-family E member 1): implicated via orthology, IEA based on ABCE1 (Hsa)
- Ccl4 (C-C motif chemokine ligand 4): marker via orthology, IEA based on CCL4 (Hsa) | implicated via orthology, IEA based on CCL4L2 (Hsa)
- C3 (complement component 3): marker via orthology, IEA based on C3 (Hsa)
- H2-D1 (histocompatibility 2, D region locus 1): implicated via orthology, IEA based on HLA-B (Hsa), HLA-C (Hsa)
- Abcb1b (ATP-binding cassette, sub-family B member 1B): implicated via orthology, IEA based on ABCB1 (Hsa), Abcb1b (Rno) | marker via orthology, IEA based on Abcb1b (Rno); IEA based on ABCB1 (Hsa)
- Aph1c (aph1 homolog C, gamma secretase subunit): implicated via orthology, IEA based on APH1B (Hsa)
- Cd209b (CD209b antigen): implicated via orthology, IEA based on CLEC4M (Hsa); IEA based on CD209 (Hsa), CLEC4M (Hsa)
- Cd40lg (CD40 ligand): implicated via orthology, IEA based on CD40LG (Hsa)
- Cd68 (CD68 antigen): marker via orthology, IEA based on CD68 (Hsa)
- Ephb2 (Eph receptor B2): marker via orthology, IEA based on EPHB2 (Hsa)
- Mki67 (antigen identified by monoclonal antibody Ki 67): implicated via orthology, IEA based on MKI67 (Hsa)
- Socs1 (suppressor of cytokine signaling 1): marker via orthology, IEA based on SOCS1 (Hsa)
- Nefm (neurofilament, medium polypeptide): implicated via orthology, IEA based on NEFM (Hsa)
- Serpina1b (serine (or cysteine) preptidase inhibitor, clade A, member 1B): implicated via orthology, IEA based on SERPINA1 (Hsa)
- Cd209d (CD209d antigen): implicated via orthology, IEA based on CD209 (Hsa), CLEC4M (Hsa); IEA based on CLEC4M (Hsa)
- Cxcl10 (C-X-C motif chemokine ligand 10): marker via orthology, IEA based on CXCL10 (Hsa)
- Ccl11 (C-C motif chemokine ligand 11): marker via orthology, IEA based on CCL11 (Hsa)
- Cr2 (complement receptor 2): marker via orthology, IEA based on CR2 (Hsa)
- H2-M10.4 (histocompatibility 2, M region locus 10.4): implicated via orthology, IEA based on HLA-B (Hsa), HLA-C (Hsa)
- Bace1 (beta-site APP cleaving enzyme 1): marker via orthology, IEA based on BACE1 (Hsa)
- Ncr1 (natural cytotoxicity triggering receptor 1): marker via orthology, IEA based on NCR1 (Hsa)
- App (amyloid beta precursor protein): marker via orthology, IEA based on APP (Hsa)
- Kir3dl2 (killer cell immunoglobulin-like receptor, three domains, long cytoplasmic tail, 2): implicated via orthology, IEA based on KIR3DS1 (Hsa); IEA based on KIR3DL1 (Hsa), KIR3DS1 (Hsa) | marker via orthology, IEA based on KIR2DL1 (Hsa), KIR2DS4 (Hsa)
- H2-L (histocompatibility 2, D region locus L): implicated via orthology, IEA based on HLA-B (Hsa), HLA-C (Hsa)
- Ccr5 (C-C motif chemokine receptor 5): marker via orthology, IEA based on CCR5 (Hsa)
- H2-M10.1 (histocompatibility 2, M region locus 10.1): implicated via orthology, IEA based on HLA-B (Hsa), HLA-C (Hsa)
- Oprm1 (opioid receptor, mu 1): marker via orthology, IEA based on Oprm1 (Rno)
- Cxcl12 (C-X-C motif chemokine ligand 12): implicated via orthology, IEA based on CXCL12 (Hsa)
- Mbl2 (mannose-binding lectin (protein C) 2): implicated via orthology, IEA based on MBL2 (Hsa)
- Vdr (vitamin D (1,25-dihydroxyvitamin D3) receptor): implicated via orthology, IEA based on VDR (Hsa)
- Mmp1b (matrix metallopeptidase 1b (interstitial collagenase)): implicated via orthology, IEA based on MMP1 (Hsa)
- Tlr3 (toll-like receptor 3): implicated via orthology, IEA based on TLR3 (Hsa)
- Klrk1 (killer cell lectin-like receptor subfamily K, member 1): marker via orthology, IEA based on KLRK1 (Hsa)
- Ccr2 (C-C motif chemokine receptor 2): implicated via orthology, IEA based on CCR2 (Hsa)
- Il6 (interleukin 6): marker via orthology, IEA based on IL6 (Hsa)
- Abcb1a (ATP-binding cassette, sub-family B member 1A): implicated via orthology, IEA based on ABCB1 (Hsa) | marker via orthology, IEA based on ABCB1 (Hsa)
- Cyp2b10 (cytochrome P450, family 2, subfamily b, polypeptide 10): implicated via orthology, IEA based on CYP2B6 (Hsa)
- Cd40 (CD40 antigen): marker via orthology, IEA based on CD40 (Hsa)
- H2-K1 (histocompatibility 2, K1, K region): implicated via orthology, IEA based on HLA-B (Hsa), HLA-C (Hsa)
- Il15 (interleukin 15): marker via orthology, IEA based on IL15 (Hsa)
- Ifng (interferon gamma): implicated via orthology, IEA based on IFNG (Hsa)
- H2-M3 (histocompatibility 2, M region locus 3): implicated via orthology, IEA based on HLA-B (Hsa), HLA-C (Hsa)
- Crp (C-reactive protein, pentraxin-related): implicated via orthology, IEA based on CRP (Hsa)
- H2-Q10 (histocompatibility 2, Q region locus 10): implicated via orthology, IEA based on HLA-B (Hsa), HLA-C (Hsa)
- Trem1 (triggering receptor expressed on myeloid cells 1): marker via orthology, IEA based on TREM1 (Hsa)
- Cxcr1 (C-X-C motif chemokine receptor 1): implicated via orthology, IEA based on CXCR1 (Hsa)
- Serpina1a (serine (or cysteine) peptidase inhibitor, clade A, member 1A): implicated via orthology, IEA based on SERPINA1 (Hsa)
- Lck (lck proto-oncogene, Src family tyrosine kinase): implicated via orthology, IEA based on Lck (Rno)
- Il21r (interleukin 21 receptor): implicated via orthology, IEA based on IL21R (Hsa)
- Cd163 (CD163 antigen): marker via orthology, IEA based on CD163 (Hsa)
- H2-M2 (histocompatibility 2, M region locus 2): implicated via orthology, IEA based on HLA-B (Hsa), HLA-C (Hsa)
- H2-Eb1 (histocompatibility 2, class II antigen E beta): implicated via orthology, IEA based on HLA-DRB1 (Hsa)
- Plaur (plasminogen activator, urokinase receptor): marker via orthology, IEA based on PLAUR (Hsa)
- H2-Q2 (histocompatibility 2, Q region locus 2): implicated via orthology, IEA based on HLA-B (Hsa), HLA-C (Hsa)
- Aph1b (aph1 homolog B, gamma secretase subunit): implicated via orthology, IEA based on APH1B (Hsa)
- H2-T23 (histocompatibility 2, T region locus 23): implicated via orthology, IEA based on HLA-B (Hsa), HLA-C (Hsa)
- Mfn1 (mitofusin 1): marker via orthology, IEA based on MFN1 (Hsa)
- Mmp1a (matrix metallopeptidase 1a (interstitial collagenase)): implicated via orthology, IEA based on MMP1 (Hsa)
- Adrb3 (adrenergic receptor, beta 3): implicated via orthology, IEA based on ADRB3 (Hsa)
- Ccl12 (C-C motif chemokine ligand 12): marker via orthology, IEA based on CCL2 (Hsa)
- H2-Ab1 (histocompatibility 2, class II antigen A, beta 1): implicated via orthology, IEA based on HLA-DQB1 (Hsa)
- Pdcd1 (programmed cell death 1): marker via orthology, IEA based on PDCD1 (Hsa)
- Socs3 (suppressor of cytokine signaling 3): marker via orthology, IEA based on SOCS3 (Hsa)
- Serpina1d (serine (or cysteine) peptidase inhibitor, clade A, member 1D): implicated via orthology, IEA based on SERPINA1 (Hsa)
- H2-Ea (histocompatibility 2, class II antigen E alpha): marker via orthology, IEA based on HLA-DRA (Hsa)
- Sting1 (stimulator of interferon response cGAMP interactor 1): marker via orthology, IEA based on STING1 (Hsa)
- H2-Q4 (histocompatibility 2, Q region locus 4): implicated via orthology, IEA based on HLA-B (Hsa), HLA-C (Hsa)
- Gc (vitamin D binding protein): implicated via orthology, IEA based on GC (Hsa)
- Atm (ataxia telangiectasia mutated): marker via orthology, IEA based on ATM (Hsa)
- Nefl (neurofilament, light polypeptide): marker via orthology, IEA based on NEFL (Hsa)
- Il21 (interleukin 21): marker via orthology, IEA based on IL21 (Hsa)
- Prf1 (perforin 1 (pore forming protein)): marker via orthology, IEA based on PRF1 (Hsa)
- Cx3cr1 (C-X3-C motif chemokine receptor 1): implicated via orthology, IEA based on CX3CR1 (Hsa)
- Kmt2e (lysine (K)-specific methyltransferase 2E): marker via orthology, IEA based on KMT2E (Hsa)
- Ccl5 (C-C motif chemokine ligand 5): implicated via orthology, IEA based on CCL5 (Hsa)
- H2-Q7 (histocompatibility 2, Q region locus 7): implicated via orthology, IEA based on HLA-B (Hsa), HLA-C (Hsa)
- Ccl3 (C-C motif chemokine ligand 3): implicated via orthology, IEA based on CCL3 (Hsa); IEA based on CCL3L1 (Hsa)
- Lepr (leptin receptor): marker via orthology, IEA based on LEPR (Hsa)
- Il18 (interleukin 18): implicated via orthology, IEA based on IL18 (Hsa) | marker via orthology, IEA based on IL18 (Hsa)
- Kir3dl1 (killer cell immunoglobulin-like receptor, three domains, long cytoplasmic tail, 1): implicated via orthology, IEA based on KIR3DS1 (Hsa); IEA based on KIR3DL1 (Hsa), KIR3DS1 (Hsa) | marker via orthology, IEA based on KIR2DL1 (Hsa), KIR2DS4 (Hsa)
- H2-Q6 (histocompatibility 2, Q region locus 6): implicated via orthology, IEA based on HLA-B (Hsa), HLA-C (Hsa)
- H2-Aa (histocompatibility 2, class II antigen A, alpha): implicated via orthology, IEA based on HLA-DQA1 (Hsa)
- Cyp2b9 (cytochrome P450, family 2, subfamily b, polypeptide 9): implicated via orthology, IEA based on CYP2B6 (Hsa)
- Fas (Fas cell surface death receptor): implicated via orthology, IEA based on FAS (Hsa)
- Il27 (interleukin 27): marker via orthology, IEA based on IL27 (Hsa)
- H2-Eb2 (histocompatibility 2, class II antigen E beta2): implicated via orthology, IEA based on HLA-DRB1 (Hsa)
- Pla2g2a (phospholipase A2, group IIA (platelets, synovial fluid)): implicated via orthology, IEA based on PLA2G2A (Hsa)
- Selp (selectin, platelet): marker via orthology, IEA based on SELP (Hsa)

Further genes annotated to more specific terms (10):
Ncr3-ps, Cd4, Tnfrsf1a, Ercc2, Cd8a, Igf2, Bst2, Ido1, Tnfrsf1b, Arhgap44
